# acetylcholine receptor regulator activity

Organism: Xenopus laevis
Source: Gene Ontology annotations
Aspect: molecular function
Evidence codes: IEA electronic annotation

Interacting (directly or indirectly) with acetylcholine receptors such that the proportion of receptors in the active form is changed.

Genes annotated directly: enables, IEA (4):
lypd6b.S, lypd6.L, lypd6.S, lypd6b.L

Further genes annotated to more specific terms (1):
- cdk5.L (cyclin-dependent kinase 5 L homeolog)

Identifier: GO:0030548
Parent terms: is a neurotransmitter receptor regulator activity
Child terms with annotated genes: acetylcholine receptor activator activity (1)
